Organism: Homo sapiens
Source: ChEA3 tissue library, hematopoietic
Content: genes co-expressed with the factor in samples of this tissue

Co-expressed genes (300):
RP11-38O14.6, RP11-259F16.3, ATP6V0CP2, NFYA, AC007899.3, LEAP2, ALDH7A1P4, NLRP14, ZNF441, TRBV4-1, CTB-33G10.1, RP11-61L23.2, GS1-590J6.2, ZNF354A, ZNF506, RP11-973N13.2, RP11-709A23.2, GYS2, RP11-156P1.2, ZNF689, TRGJP1, FAM25A, PNPT1P2, AMY2B, RP11-281P11.1,
LIAS, ZNF474, AC013268.4, RP11-803A13.1, AC007064.29, TGM4, VN1R5, NPAP1P7, NANOGP9, RP11-1166P10.7, LIMK2, RP11-397P13.7, NANOGP7, NPM1P26, RP1-136J15.1, RP4-631H13.4, EDDM3CP, OR5V1, AC064836.3, STMN1P1, HNF4GP1, RP1-298M8.1, TRAJ49, OR52L2P, SLC25A36P1,
FDXACB1, RP11-927P21.7, MUPP, FASTKD3, IGHV5-78, ZBTB3, MRGPRX2, RP11-655B23.1, RP11-344A7.1, RP11-367O10.1, REC114, MTATP6P15, AC087163.3, CTC-559E9.6, PROC, ERC1, GDPD4, RP11-561C5.1, RAD54L, OR11H4, BSX, RP11-277E18.2, WDR43, CTD-3148I10.9, SEMA4B,
TRBJ2-7, TINF2, COG5, RP11-136I13.1, RP5-965K10.3, CXorf58, BAGE5, RP11-503I22.2, RP3-425P12.4, NBR2, DPH3, RP11-56H16.1, PXDC1, AC093899.3, AC069063.1, IL6RP1, POLR1E, LIAT1, TRGJP2, EXOSC2, ZNHIT6, FAM25EP, XIAP, RP11-578F21.2, CAMK4,
CSNK1A1, BEX4, KIR3DP1, LIM2, HMGN1P7, TSC1, MMS22L, ANP32CP, ZBTB2, RP11-599B13.6, GU182343.5, PSMF1, ITGB1BP1, SERPIND1, IFNG, ASS1P1, LUC7L3, TRDJ2, TAF1C, RP11-569D9.5, RP11-1017G21.3, KIR2DS2, CLCA4, BOLA2P2, CTD-2008P7.6,
TMTC4, EZH2, BLZF1, SNX18P13, TRAT1, SUPT3H, AC068831.17, SNRPGP18, FOXR2, MRPL14, TYSND1, MPHOSPH10, ZNF430, CTC-235G5.2, RP11-48O20.5, TRIQK, RP11-134E15.2, XTBD1, RP11-972P1.8, EVL, SYNJ2BP, RP11-310E22.6, UBE2B, GGCX, CRYBA1,
RP11-107K17.2, ZNF317, HMGB3P8, ARK2N, HNRNPA3P9, RP3-407E4.2, RP11-662I13.1, RP11-690C23.3, TRGJ1, TRGJ2, GSTA3, USP47, FCRL6, RPS7P15, RPS2P24, NFE2L2, RBP7, RP11-368P15.2, METTL21EP, OR13I1P, OXNAD1, NCR3, NKAIN1P1, RP11-574K11.31, CROT,
AC005077.5, ARSF, MSANTD2, RP3-354N19.3, MTND4P6, RP5-998G20.1, AC138028.1, RP11-627K11.3, RP1-89D4.1, AK5, GAPDHP62, MED11, EXOG, LOXL3, SHISAL2A, CYP2J2, MTO1, KIR2DS3, GNB4, EMC9, RP11-237P21.1, SPRY3, RP11-452N17.1, RP1-181J22.1, SULT1A3,
IL16, ETV3, EDRF1, RP11-255H23.2, SRP54, ZNF862, TRIM34, CDCA2, STAU2, ARL2BPP6, TLX3, AP000275.65, CTC-359D24.3, ZFAND4, TMEM44, H3P38, BTF3P7, NKG7, BTLA, KCTD13, PRTN3, RP11-544M22.13, GPATCH3, ERCC1, ATP13A4,
NUDCD2, KIF24, HMHB1, FKBP4P7, DHTKD1, BEND5, SNRPGP16, MAP3K7CL, ZNF558, SERINC3, ZMYM3, ZNF780B, YBX3P1, AC133965.1, MIA-RAB4B, CUL4AP1, CABCOCO1, SYCE1L, RAD17, TRBJ1-5, GPHN, ATP5MGL, SOCS5P2, RPL5P23, SPMIP2,
DUTP2, USP4, STX12, LARP1BP1, SULT1A4, EXOC8, TMED1, ENTPD3, ZNF10, CDC42EP3P1, ABCD4, OR7E87P, UGT1A12P, SH3GL1P2, LAMTOR4, POLR1HASP, ZNF709, EIF1AD, RP11-568J23.7, EIF4A1P2, PCDHGA5, SP140, GSTM4, TSFM, TMF1,
KRT18P52, CBLL1, AC005730.2, AC114814.2, AP001331.1, RP11-1081M5.3, RP11-356O24.1, ERLEC1P1, SYNE2, RPS15AP7, RPL12P34, RP4-717I23.2, SRP68, AC132008.1, AKTIP, AMY1C, ZNF625-ZNF20, TSLIG1, TRIM52, RNF180, PEX1, RP1-228P16.1, AKIP1, ARIH2OS, FDPSP3

Transcription factor: ZNF830 (zinc finger protein 830)
